DCAKD (Homo sapiens): relations recorded in MSigDB transcription factor motif sets

DCAKD has its expression controlled by CDX2; ELK1; JUN; NFIL3; PAX4; PTF1A; SREBF1; VSX1; ZIC3.